Organism: Mus musculus
Source: MSigDB 2026.2.Mm, GO molecular function

Members (7):
- Stra6 (stimulated by retinoic acid gene 6)
- Slc44a1 (solute carrier family 44, member 1)
- Rbp4 (retinol binding protein 4, plasma)
- Stra6l (STRA6-like)
- Slc44a2 (solute carrier family 44, member 2)
- Flvcr2 (feline leukemia virus subgroup C cellular receptor 2)
- Flvcr1 (feline leukemia virus subgroup C cellular receptor 1)

Gene set: GOMF_ALCOHOL_TRANSMEMBRANE_TRANSPORTER_ACTIVITY
alcohol transmembrane transporter activity
Exact source: GO:0015665
